PMC9251840-MOL2-16-2470-s010.xlsx-FD SWISNF bound-Source Data Genes Significantly Regulated By FUS-DDIT3 And Bound To FUS-DDIT3 And Either BAF155 BRG1 Or Both DDIT3
Homo sapiens, Enrichr library Rummagene transcription factors

Study: PMC9251840
Set type: gene sets mined from supplementary tables of open-access papers
Resource: https://rummagene.com/

Genes (222):
ABL1, ACAA2, ADAM19, ADGRE2, ADGRE5, ADGRL4, ADTRP, AIM2, AJAP1, ANKRD28, ANXA10, ANXA3, AP3S1, APOL1, APOL2, ARL4C, ASB9, ATAD2, ATF3, ATP10D, BACH1, BCAR1, BHLHE40, BICC1, BMAL1,
BNC2, CADM1, CD44, CD82, CDH11, CDH4, CEMIP, CLIC4, CLMN, CLTA, CMBL, COL15A1, COL4A2, COL6A3, COPS2, CTHRC1, CYB561, DCLK1, DDR2, DDX60, DLC1, DPYD, EDIL3, EEIG1, EFNA5,
EMP1, FBN1, FBXO32, FHL2, FILIP1, FLT1, FMN2, FN1, FNDC3B, FRMD6, FSCN1, FSTL1, GALNT15, GBE1, GLB1L3, GNA12, GPC6, HBEGF, HECW2, HHAT, HSPA13, HTRA1, HYCC1, ID1, IGFBP7,
IL1B, IL6R, IL7R, ILDR2, INHBA, INSC, IQSEC1, IRS1, ITGB2, ITPRID2, JUP, KIFC3, KRT18, KRT7, KRT8, KRT80, KRT81, KRT86, LCA5, LHFPL2, LIF, LIMA1, LIMCH1, LIPA, LMNA,
LMO7, LPCAT2, LPIN3, LPXN, LRRC4C, LYPD1, MAP4K4, MARCHF3, MB21D2, MBNL1, MED10, MERTK, MITF, MME, MMP2, MYBL1, MYLK, MYO7B, NAMPT, NCKAP5, NCOA7, NECTIN3, NEGR1, NMT2, NOTCH2,
NOX4, NPAS2, NR3C1, NREP, NRXN3, OGFRL1, PADI3, PAPSS2, PCOLCE, PCOLCE2, PDGFC, PDGFRB, PDLIM1, PDZD2, PFDN1, PHLDA1, PHLDB2, PIERCE1, PLD1, PLEK2, PLEKHA7, PLK2, PLOD2, PLS1, PLXNA4,
PMEPA1, PPM1H, PPP1R9A, PRDM1, PSAT1, PTPN14, QKI, RAB27B, RAD50, RBMS1, RBMS3, RIN2, RIPK4, RPL22L1, RUNX2, S100A11, SAMD10, SDC1, SEMA3B, SERPINB2, SERPINE1, SH3RF1, SHC4, SLC1A3, SLC38A1,
SLC39A10, SLC45A3, SLC4A7, SLC67A1, SMAD3, SNAI2, SNX9, SORBS2, SPIRE1, SPOCK1, SRGN, STEAP3, STX1A, SYTL2, TBC1D2, TCF7L2, TENM2, TGM2, THBS1, THBS2, TIAM1, TIMM44, TMCO4, TMEM200A, TMEM255B,
TNC, TNFRSF11B, TNFSF8, TNS3, TRIB2, TRPS1, TSHZ3, TSPAN5, VAT1L, VCAN, VDR, VEPH1, WFDC3, WNT5A, WNT7A, WSCD1, ZBTB38, ZFP36L1, ZMIZ1, ZNF341, ZNF385B, ZNF827
